Organism: Rattus norvegicus (genes given as human orthologs)
Source: Harmonizome dataset MoTrPAC Rat Endurance Exercise Training
Set type: tissue sample
Association: gene-tissue sample association by differential expression of gene across tissue samples
Measurement: gene expression by RNA-seq

High expression (1):
- MAP3K7 (mitogen-activated protein kinase kinase kinase 7)

Low expression (5):
PNLIPRP1 IGHM JCHAIN TNFRSF17 PRSS1

Set: t67-small-intestine_female_2w
rat tissue sample identified by [tissue]_[sex]_[age in weeks] (Molecular Transducers of Physical Activity Consortium)
